Organism: Caenorhabditis elegans
Source: WormEnrichr library Anatomy AutoRIF Predicted zscore
Set type: genes predicted for the term from their co-expression with genes already linked to it

Genes (200):
aex-3, afd-1, akap-1, ama-1, amt-3, ark-1, atg-9, attf-3, B0198.3, B0511.12, bris-1, bug-1, C29H12.6, cbp-1, ccb-1, cdh-1, cest-19, cfi-1, cgef-1, chd-7, che-3, ckk-1, ckr-2, cnk-1, cpna-5,
ctbp-1, daf-1, daf-19, daf-2, daf-5, ddr-1, ddr-2, dgk-1, dgk-3, DH11.5, din-1, dip-2, dkf-2, dpy-21, dyn-1, dys-1, egl-19, egl-2, egl-27, egl-30, ehs-1, F07C6.4, F10E7.9, F26F12.3, F28E10.1,
F41H10.3, F54C8.6, fmil-1, fnip-2, frl-1, frm-3, frm-8, fzr-1, gbb-1, gck-4, gei-8, gfrl-1, gogo-1, gpb-1, grk-1, grk-2, H10E21.5, hda-4, hecd-1, hrpu-1, inx-1, itsn-1, jac-1, jip-1, jnk-1,
K05F1.6, K09F5.6, K10C3.4, lad-2, larp-1, let-526, let-711, let-765, lev-10, lin-14, lin-36, lin-59, lst-6, M01B12.4, M02E1.1, madd-2, magi-1, mapk-15, mca-3, mfsd-6, mgl-3, mig-38, mpz-1, mrck-1, mtm-10,
nca-2, nhl-2, nlr-1, nrx-1, olrn-1, osm-3, pac-1, par-1, phkb-1, pifk-1A, pis-1, pitp-1, pkc-1, plc-1, plx-1, plx-2, pqn-15, pqn-20, pqn-41, pqn-87, ptp-1, ptp-3, qui-1, R04E5.8, rbc-1,
rbc-2, rbf-1, rgs-6, rimb-1, rin-1, rpi-2, rpm-1, sad-1, sam-10, sax-7, sea-2, ser-3, set-16, sipa-1, slo-1, sma-9, smp-1, snrp-200, spc-1, ssl-1, syd-1, syg-1, T04C9.1, T28B11.1, T28D6.4,
tbc-8, ten-1, tftc-1, toe-4, tol-1, tpa-1, trp-2, trp-4, tsct-2, ttx-1, tub-2, twk-2, unc-1, unc-10, unc-11, unc-13, unc-16, unc-2, unc-26, unc-33, unc-34, unc-40, unc-41, unc-44, unc-51,
unc-53, unc-70, unc-73, unc-79, unc-80, unc-9, vab-1, vab-15, vps-50, W03G11.4, W05H12.1, wdfy-3, wnk-1, Y39G10AR.11, Y43F8C.3, Y50D7A.8, Y54G2A.26, Y64G10A.7, Y73F8A.5, Y75B8A.13, zag-1, zfh-2, zfp-1, ZK287.1, zoo-1

Set: hook
